peptide metabolic process
Canis lupus familiaris, Gene Ontology annotations

The chemical reactions and pathways involving peptides, compounds of two or more amino acids where the alpha carboxyl group of one is bound to the alpha amino group of another.

Identifier: GO:0006518
Synonyms: peptide metabolism
Parent terms: is a metabolic process
Child terms with annotated genes: peptide modification (5); peptide biosynthetic process (11); peptide catabolic process (15)
Aspect: biological process
Evidence codes: IBA biological aspect of ancestor; IEA electronic annotation

Genes annotated directly: involved in, IEA (6):
ABCB9 CPE MIPEP NLN PAM THOP1

Genes annotated directly: involved in, IBA; IEA (4):
CPN1, CPM, CPZ, CPD

Shown not to apply (1):
- AEBP1 (AE binding protein 1): involved in, IBA

Further genes annotated to more specific terms (30):
AASDH ACE ADAMTS13 ANPEP BDH2 CNDP2 CPA4 CPQ CTSH ENPEP ERAP1 FURIN GCLC GCLM GGT1 GSS IDE LANCL1 LANCL2 LANCL3 LNPEP LTA4H LVRN MGST2 NPEPPS
PCSK1 PCSK5 SLC1A1 TPP1 TRHDE
